microRNA set: regulation of phagocytosis
Species: Homo sapiens
Database: miEAA, miRPathDB GO Biological process mature

microRNAs (4):
- hsa-miR-130a-3p
- hsa-miR-18a-5p
- hsa-miR-203a-3p
- hsa-miR-205-5p
